Organism: Mus musculus
Source: miEAA, NPInter mature

microRNAs (5):
mmu-miR-1960, mmu-miR-3475-3p, mmu-miR-411-3p, mmu-miR-680, mmu-miR-882

microRNA set: Ptges
